Gene list: diminished
Species: Homo sapiens
Database: Harmonizome dataset GeneRIF Biological Term Annotations
Set type: biological term
Association: gene-biological term associations from literature-supported statements describing functions of genes
Measurement: association by literature curation

Genes (397):
ERCC6, MDM2, MMP2, ADIPOQ, TPT1, CXCL12, ATP8B1, MIR126, PSEN2, SYTL1, DRD2, CYP2C9, IL12A, PRL, LRRK2, MAP2K4, TGFB2, TNNI3, CHUK, XRCC5, GLB1, PRELP, HAMP, CDCA3, CD44,
INHBB, SLC4A2, CFLAR, DEFB4A, ATP2A2, BACE1, CFTR, ACKR3, RPS6KA2, ADIPOR1, CETP, MC1R, HMOX1, MYD88, ESR2, MIR506, NFATC2, THBD, CP, MIR155, CYP2A6, GBE1, IL33, FECH, MET,
SLC6A4, NUAK1, CDK5, SLURP1, ESR1, DYNLL1, CIP2A, RHOC, TIMP1, MAPK7, PPARA, CCND1, ITGA2B, NFKB1, CTLA4, KCNJ11, HRAS, ATOH1, CDKL5, EPB41, ADM, MYBPC3, ABCB1, HGF, MAPK3,
EGLN3, IGF1R, HNRNPD, RB1, MYO6, KPNA1, NRGN, CFHR1, ERRFI1, UBA6, LTB4R2, CD200, ICAM2, TRPC4, MIR125B1, GRIN2A, KCNA5, IL2RB, GIP, SPARC, TF, TUBA1A, CDH1, GSK3B, NDUFA1,
NEU1, TNFSF12, RAP1A, JUN, CDC42, BMP7, APEX1, NR4A1, CFI, ITGB3, FYN, MEF2C, PARK7, CD6, TLR4, KIF5B, GDF9, CHFR, UBA1, TTR, KIT, VKORC1, ARG1, CREB1, TP53,
PDGFRB, IL18, ARHGDIB, PSMD4, ANKK1, EGLN2, PEPD, ERCC1, ITGAV, SPP1, CSF1R, SRC, HDAC1, KHK, RASSF1, MED1, BAG3, CTNNB1, GSTM3, IGF2, HSD3B2, TPP1, IL15, CILK1, PROC,
PECAM1, LTBP1, IRAK1, CREBBP, BIRC5, FAS, ARFGEF2, FXN, HOXA13, CYP17A1, FOS, S100A2, SLC22A4, ENTPD1, CTSZ, CRH, F3, S100A4, NR1H4, SLPI, COMT, HOXA10, STAT5A, RXRB, PYY,
LRP6, SGK1, APLP2, IRF1, SLC12A3, B3GNT7, EGLN1, CNTNAP2, TGFBRAP1, KRT15, PTGS2, IGF1, NABP2, PTGES, IFNG, PMS2, H4C16, UBE4B, PTGIR, SMAD7, IL4, SLC45A2, MIR198, IL6ST, HIF1A,
WNT7A, GADD45B, SERPINE1, NOS1, TLR2, CFHR3, RAP1GAP, ICAM1, OLR1, NOS2, DCX, GHRL, STAT1, TSC22D3, GJB2, PLA2G7, KLK7, ABCG8, RBM8A, VCAM1, CDK2AP1, MMP7, DFFA, GH1, APLP1,
MIR224, CTNND1, MIF, SACK1B, AGTR1, CUX1, CDK7, COL1A1, MEIS1, AKT1, CYP2E1, RARA, SCNN1A, MLYCD, POR, SCNN1B, ATP6V1E1, PIK3R1, IL10, APLNR, RUNX1T1, IL12B, PDGFB, FGF23, KRAS,
PRMT1, LEP, KRT18, PLN, SELE, CD34, SNCA, AURKA, ALDH2, NOD2, CNR2, CHEK2, GATA6, LAMP2, TNF, HSD3B1, APOA1, STAT3, SERPINA12, OGT, TJP1, IRF7, MAPK14, MAPK1, CTSC,
SCD, CDH3, CLTC, PDGFA, IL2RA, SLC1A2, LIPG, NCS1, THBS1, CYP27B1, MIR326, VEGFA, NFKBIZ, CDKN1C, NQO1, DRD3, CXCL8, APLN, SLC1A3, STAT5B, AMPD1, XDH, FASLG, CDH2, FMR1,
FLG, PTEN, TLR1, CHGA, PGR, F5, EGR1, AVP, CYP2C19, PIK3CA, NPPB, ADIPOR2, GJA1, DPP4, ANGPT2, AR, CXCR4, INPP5D, HCRT, PI3, GSTA1, NFIC, TGFB1, PSEN1, NOTCH1,
SP1, RAC2, CDK1, CDKN1A, RELA, COL6A2, APP, APOE, CAV1, FUS, MMP9, PON1, LDHA, SOCS3, CEBPA, FUCA1, CCAR1, BCL2, CLN9, CFH, CA9, FH, VWF, FGG, AMH,
KMT5C, FOXP3, ABCG2, UBQLN1, PGRMC1, MLH1, TLR9, GNRHR, IGFALS, REG3A, UCP1, SULF1, S100A7, HADH, ADA, SMYD3, BDNF, ERG, VTN, PROCR, PRKN, IL7, KLF6, IL2, NODAL,
NEK9, ADAM10, F8, SULF2, SLC26A2, MUC17, FCER2, NOS3, IL17A, SPINK5, CYBA, PTPN11, BPI, HTT, CYP1B1, HABP2, SCNN1G, GLTP, IL13, WWOX, TNFRSF11B, HPCA
